Organism: Homo sapiens
Source: Harmonizome dataset HMDB Metabolites of Enzymes
Set type: metabolite
Association: protein-metabolite associations by manual literature curation
Measurement: association by literature curation

Genes (34):
APOA1, APOA4, APOA5, APOB, APOC3, APOE, CD36, CEL, CES1, CETP, CPT1A, CPT1B, CPT2, DGAT1, DGAT2, LIPA, LIPC, LIPE, LIPF, LIPG, LPL, MGLL, MOGAT1, MOGAT2, MOGAT3,
MTTP, P4HB, PLB1, PNLIP, PNLIPRP1, PNLIPRP2, PNPLA3, PNPLA4, SLC27A1

Set: TG(18:2(9Z,12Z)/o-18:0/20:3n6)
Link: http://www.hmdb.ca/metabolites/HMDB52834
